Gene list: Ceroid lipofuscinosis neuronal 3
Species: Homo sapiens
Database: Enrichr library Rare Diseases GeneRIF Gene Lists
Set type: genes associated with a disease
Resource: https://www.ncbi.nlm.nih.gov/gene/about-generif

Genes (22):
ATP13A2, BID, HEXB, TRPM1, PSEN1, SEL1L, CLN9, SPG11, CLN5, PPT1, TPP1, CLN8, CLN3, CLN6, DNAJC5, MFSD8, MAPK13, KCTD7, TNF, GRN, CTSF, SCARB2
